GO term: choriogonadotropin hormone binding
Species: Gallus gallus
Database: Gene Ontology annotations
Description: Binding to choriogonadotropin hormone, a heterodimer, with an alpha subunit identical to that of luteinizing hormone (LH), follicle-stimulating hormone (FSH) and thyroid-stimulating hormone (TSH), and a unique beta subunit.
Identifier: GO:0038106
Synonyms: chorionic gonadotrophin binding; chorionic gonadotropin binding
Parent terms: is a hormone binding
Aspect: molecular function
Evidence codes: IEA electronic annotation

Genes annotated directly (1):
- LHCGR (luteinizing hormone/choriogonadotropin receptor): enables, IEA
